GO term: glutamate receptor activity
Species: Dictyostelium discoideum
Database: Gene Ontology annotations
Description: Combining with glutamate and transmitting the signal from one side of the membrane to the other to initiate a change in cell activity.
Identifier: GO:0008066
Parent terms: is a transmembrane signaling receptor activity
Aspect: molecular function
Evidence codes: IMP mutant phenotype

Genes annotated directly (1):
- grlE (G-protein-coupled receptor family 3 protein 5): enables, IMP PMID:16672332
